# nonsyndromic congenital nail disorder 1

Organism: Homo sapiens
Source: Rat Genome Database disease ontology annotations
Evidence codes: IAGP association of genotype and phenotype

A nonsyndromic congenital nail disorder that is characterized by excessive longitudinal striations and numerous superficial pits on the nails, which have a distinctive rough, sand paper-like appearance.

Genes annotated directly (1):
- FZD6 (frizzled class receptor 6): IAGP from ClinVar; IAGP from OMIM; IAGP from ClinVar PMID:25741868

Identifier: DOID:0080079
Synonyms: claw-shaped nails; ISOLATED NAIL ANOMALY; isolated onychodystrophy totalis; NDNC10; nonsyndromic congenital nail disorder 10; twenty-nail dystrophy
Parent terms: is a autosomal dominant disease; is a nonsyndromic congenital nail disorder
